# regulation of cell cycle

Organism: Homo sapiens
Source: Harmonizome dataset GO Biological Process Annotations 2025
Set type: biological process
Association: gene-biological process associations from curated gene annotations
Measurement: association by literature curation

Any process that modulates the rate or extent of progression through the cell cycle. (Gene Ontology, GO_0051726)

Genes (319):
TADA3, DMAP1, CDK5, PPM1A, RPRD1B, HIPK2, TSPYL2, ANAPC16, C6orf89, RHEB, FGFR2, CDK7, RARA, MAPK12, CKS2, KAT2B, JUND, NOP53, UCHL5, MX2, WDR5, YEATS2, MSX1, CDK4, TP53I13,
FIGNL1, ING3, PER2, MCIDAS, DYNLT3, MBTD1, GMNN, PTK6, MRFAP1L2, KAT7, GMNC, HMGA2, PLAGL1, CCNL1, DAPK3, EIF4G2, ACTL6A, CDK11A, CCNL2, E4F1, LEP, GPER1, PIM3, GLMN, LIN9,
ESX1, ACTR5, PHACTR4, BOP1, GADD45A, EPC2, TP53INP1, ANKK1, METTL3, BIN1, CSNK2A2, CYLD, SOX9, SUV39H1, ASAH2, NR4A1, BMP2, MADD, L3MBTL1, TP73, RHOB, GADD45B, ING4, PTPRC, JUN,
CDKN1B, CCPG1, THAP5, GADD45G, PIM2, INHA, RASSF1, ALOX15B, ABL1, RRP8, RPRM, IFNW1, CDC26, CDC27, RIPOR2, BIRC2, AFAP1L2, POTEF, MRGBP, MAGEA4, RAD23A, INO80E, EP400, HRAS, WDR12,
LONP1, PRKAG2, ZBTB49, CDK9, INSM2, ANAPC15, CDK5RAP3, IQGAP1, PTPRK, CDK10, FBXO5, ANAPC11, NUDT6, TADA2A, BMP7, LILRB1, PRCC, CDC20, HPGD, PRKAG1, TGFB2, RNF40, DLGAP5, CSNK2A3, ADARB1,
TFPT, DCUN1D3, TSC2, RNASEH2A, SPATA22, NFRKB, CREB3L4, UHRF2, MAEA, MASTL, TRNP1, CTBP1, KAT5, MDM2, CALR, PRDM11, BMP4, JADE1, INTS13, PRKAG3, DAB2IP, INO80D, CKS1B, MYOG, TXLNG,
MAGI1, PPP1R13B, NLRP2B, CDK6, YY1AP1, PLK1, TGFBR1, TMEM8B, MCRS1, BRD7, CEBPA, SDCBP, SMIM22, RUVBL1, RNF167, MECOM, KAT14, TGM1, HBP1, NUPR1, ANAPC7, BIRC3, ANAPC4, TRIM32, FYRD1,
TSC1, TARDBP, RACK1, SIPA1, RBM38, PPP1R15A, JADE2, MORF4L1, PPP2R3B, MARK4, GRK5, LOC102724428, ANAPC13, NEK7, SRPK2, PRKCA, CDT1, SIRT2, MEN1, SIRT1, BEX2, CHEK1, TP53BP2, PTGES2, COPS5,
OVOL2, TTC28, SND1, FZD9, POU4F1, ANKRD17, THAP1, ZZZ3, INO80B, CCNF, PKD1, ETS1, USP51, CDK2, NANOS3, TRIM21, TGFB1, NEK9, NUPR2, KHDRBS1, XIAP, ATM, FASTKD4, SCAND3, YY1,
TENT5B, CDC23, MBIP, ANAPC10, KAT2A, ZNRF4, IPO7, TP53, ING5, IPO5, MYC, ZNF268, HTRA2, PRKD2, ANAPC1, HSP90AB1, INO80, UHMK1, IRF1, CDK11B, STAT3, BRD8, EPC1, TSC22D2, BARD1,
HOXC9, FZR1, TTLL12, MEAF6, DTL, SON, DR1, RB1, SGF29, ANAPC5, HNRNPU, TRRAP, BMAL1, PES1, GATA3, YEATS4, CDKN2A, RUNX3, SFRP1, PML, PROX1, ZNF703, EVI2B, NEK6, RUVBL2,
FOXE3, CDKN3, CITED2, USP44, BIRC7, JADE3, LRP6, RCC1, HOXD10, MAP2K6, ANAPC2, BTG4, PPP1R9B, CDK5RAP1, AKT2, PUM1, TAF6, ACTR8, INSM1, FOXM1, RPS6KA2, INO80C, CDPF1, HCFC1, KIF20B,
TBX3, TCF7L1, NF2, ARTN, RNF112, YWHAE, RPS15A, CDC16, STK11, CNTD1, MORF4L2, PCLAF, BRCA1, UXT, PRR11, ZBTB17, RNF20, VPS72, ZPR1

Link: http://amigo.geneontology.org/amigo/term/GO:0051726
